microRNA set: amide binding
Species: Mus musculus
Database: miEAA, miRPathDB GO Molecular function mature

microRNAs (20):
mmu-miR-1224-5p mmu-miR-148b-3p mmu-miR-152-3p mmu-miR-1960 mmu-miR-1968-5p mmu-miR-291a-5p mmu-miR-291b-5p mmu-miR-3058-5p mmu-miR-3074-1-3p mmu-miR-3077-3p mmu-miR-328-3p mmu-miR-331-3p mmu-miR-335-5p mmu-miR-3475-3p mmu-miR-378a-3p mmu-miR-409-3p mmu-miR-486a-5p mmu-miR-486b-5p mmu-miR-493-3p mmu-miR-673-3p
